Organism: Homo sapiens
Source: miEAA, miRTarBase mature

microRNAs (9):
- hsa-miR-6832-3p
- hsa-miR-3679-3p
- hsa-miR-3119
- hsa-miR-629-3p
- hsa-miR-4279
- hsa-miR-6756-3p
- hsa-miR-3127-3p
- hsa-let-7b-5p
- hsa-miR-16-5p

microRNA set: IPO11
